regulation of phenotypic switching
Candidozyma auris, Gene Ontology annotations

Any process that modulates the frequency, rate or extent of phenotypic switching.

Identifier: GO:1900239
Parent terms: is a regulation of cellular process
Regulates: regulates phenotypic switching
Aspect: biological process
Evidence codes: IMP mutant phenotype

Genes annotated directly (5):
- RCA1 (Rca1p): acts upstream of or within, IMP PMID:40638387
- MSN4 (stress-responsive transcriptional activator MSN2): acts upstream of or within, IMP PMID:40638387
- CRZ2: acts upstream of or within, IMP PMID:40638387
- EFG1 (KilA-N domain-containing central transcriptional regulator EFG1): acts upstream of or within, IMP PMID:40638387
- WOR1 (transcription factor WOR1): acts upstream of or within, IMP PMID:40638387
